# alcohol-associated liver disease

Organism: Saccharomyces cerevisiae S288C
Source: Alliance of Genome Resources disease annotations
Evidence codes: IEA electronic annotation

A liver disease resulting from excessive alcohol intake.

Associated genes (21):
- ALD2 (aldehyde dehydrogenase (NAD(+)) ALD2): implicated via orthology, IEA based on ALDH2 (Hsa)
- ALD3 (aldehyde dehydrogenase (NAD(+)) ALD3): implicated via orthology, IEA based on ALDH2 (Hsa)
- ALD4 (aldehyde dehydrogenase (NADP(+)) ALD4): implicated via orthology, IEA based on ALDH2 (Hsa)
- ALD5 (aldehyde dehydrogenase (NAD(P)(+)) ALD5): implicated via orthology, IEA based on ALDH2 (Hsa)
- ALD6 (aldehyde dehydrogenase (NADP(+)) ALD6): implicated via orthology, IEA based on ALDH2 (Hsa)
- ARG3 (ornithine carbamoyltransferase): marker via orthology, IEA based on Otc (Rno)
- CPA2 (carbamoyl-phosphate synthase (glutamine-hydrolyzing) CPA2): marker via orthology, IEA based on Cps1 (Rno)
- CTA1 (catalase A): marker via orthology, IEA based on Cat (Rno)
- CTT1 (catalase T): marker via orthology, IEA based on Cat (Rno)
- GTT2 (glutathione transferase GTT2): implicated via orthology, IEA based on GSTT1 (Hsa)
- IZH1 (PAQR-type receptor): marker via orthology, IEA based on Adipor2 (Rno)
- IZH3 (Izh3p): marker via orthology, IEA based on Adipor2 (Rno)
- MHT1 (S-adenosylmethionine-homocysteine S-methyltransferase MHT1): marker via orthology, IEA based on Bhmt (Rno)
- POL30 (proliferating cell nuclear antigen): marker via orthology, IEA based on Pcna (Rno)
- RPN11 (proteasome regulatory particle lid subunit RPN11): marker via orthology, IEA based on Psmd14 (Rno)
- RUB1 (NEDD8 family protein RUB1): marker via orthology, IEA based on NEDD8 (Hsa)
- SOD1 (superoxide dismutase SOD1): implicated via orthology, IEA based on SOD1 (Hsa)
- SUI2 (translation initiation factor eIF2 subunit alpha): implicated via orthology, IEA based on Eif2s1 (Rno)
- TOR1 (phosphatidylinositol kinase-related protein kinase TOR1): marker via orthology, IEA based on MTOR (Hsa)
- TOR2 (phosphatidylinositol kinase-related protein kinase TOR2): marker via orthology, IEA based on MTOR (Hsa)
- YKE4 (Zn(2+) transporter YKE4): marker via orthology, IEA based on Slc39a13 (Rno)

Further genes annotated to more specific terms (12):
PEP4, MET12, SOD2, ACT1, HMG1, STE6, HMS1, OPI3, SCH9, MET13, TYE7, HMG2

Identifier: DOID:0070658
Synonyms: alcoholic liver disease; alcoholic liver diseases; alcohol-related liver disease
Parent terms: is a liver disease; is a Alcohol-Related Disorders
Child terms with annotated genes: metabolic dysfunction and alcohol associated liver disease (15); alcoholic hepatitis (3); alcoholic liver cirrhosis (9)
